lactosylceramide 4-alpha-galactosyltransferase activity
Canis lupus familiaris, Gene Ontology annotations

Catalysis of the reaction: beta-D-galactosyl-(1,4)-D-glucosylceramide + UDP-galactose = alpha-D-galactosyl-(1,4)-beta-D-galactosyl-(1,4)-D-glucosylceramide + UDP.

Identifier: GO:0050512
Synonyms: lactosylceramide 4-a-galactosyltransferase activity
Parent terms: is a UDP-galactosyltransferase activity
Aspect: molecular function
Evidence codes: IEA electronic annotation

Genes annotated directly (1):
- A4GALT (alpha 1,4-galactosyltransferase): enables, IEA
